RLI1
Saccharomyces cerevisiae, YeastEnrichr library PPI Hubs BioGRID 2018

Set type: interaction partners of the named gene

Genes (71):
- TIF5 (translation initiation factor eIF5)
- UBC9 (E2 SUMO-conjugating protein UBC9)
- MET18 (Met18p)
- YCK1 (serine/threonine protein kinase YCK1)
- RPS8B (40S ribosomal protein eS8 RPS8B)
- RPS16B (40S ribosomal protein uS9 RPS16B)
- RPL4B (60S ribosomal protein uL4 RPL4B)
- RPL12A (60S ribosomal protein uL11 RPL12A)
- KSP1 (putative serine/threonine protein kinase KSP1)
- RPL13B (60S ribosomal protein eL13 RPL13B)
- LTO1 (ribosome biosynthesis protein LTO1)
- SUI1 (translation initiation factor eIF1)
- RPS1A (40S ribosomal protein eS1 RPS1A)
- SSB2 (Hsp70 family ATPase SSB2)
- RPL1A (60S ribosomal protein uL1 RPL1A)
- DOM34 (ribosome dissociation factor DOM34)
- RPL4A (60S ribosomal protein uL4 RPL4A)
- RPL8B (60S ribosomal protein eL8 RPL8B)
- TIF35 (translation initiation factor eIF3 core subunit g)
- SAM50 (SAM complex subunit SAM50)
- PMP1 (proteolipid ATPase)
- RPN1 (proteasome regulatory particle base subunit RPN1)
- ULP2 (SUMO protease ULP2)
- SUP35 (translation termination factor GTPase eRF3)
- MRT4 (ribosome assembly factor MRT4)
- PUF2 (Puf2p)
- BFR1 (Bfr1p)
- RPS1B (40S ribosomal protein eS1 RPS1B)
- DHH1 (DExD/H-box ATP-dependent RNA helicase DHH1)
- RPN11 (proteasome regulatory particle lid subunit RPN11)
- STM1 (Stm1p)
- DBP2 (DEAD-box ATP-dependent RNA helicase DBP2)
- RPS22B (40S ribosomal protein uS8 RPS22B)
- RPG1 (translation initiation factor eIF3 core subunit a)
- SPT5 (transcription elongation factor SPT5)
- RPL3 (60S ribosomal protein uL3 RPL3)
- LTV1 (ribosome biogenesis protein LTV1)
- CYR1 (adenylate cyclase)
- RPL7B (60S ribosomal protein uL30 RPL7B)
- RPS4A (40S ribosomal protein eS4 RPS4A)
- RPS17A (40S ribosomal protein eS17 RPS17A)
- YAE1 (Yae1p)
- HCR1 (translation initiation factor eIF3 core subunit j)
- RPL7A (60S ribosomal protein uL30 RPL7A)
- RPP0 (60S ribosomal protein uL10 RPP0)
- SCP160 (Scp160p)
- HEK2 (Hek2p)
- IMD3 (IMP dehydrogenase IMD3)
- RPS8A (40S ribosomal protein eS8 RPS8A)
- RPL16A (60S ribosomal protein uL13 RPL16A)
- RPL13A (60S ribosomal protein eL13 RPL13A)
- SPT2 (Spt2p)
- SUP45 (translation termination factor eRF1)
- RPN10 (proteasome regulatory particle base subunit RPN10)
- NVJ1 (Nvj1p)
- SBP1 (Sbp1p)
- RPL10 (60S ribosomal protein uL16 RPL10)
- HSP104 (chaperone ATPase HSP104)
- TMA46 (translation machinery-associated protein TMA46)
- RPB3 (DNA-directed RNA polymerase II core subunit RPB3)
- NIP1 (translation initiation factor eIF3 core subunit c)
- RPL2B (60S ribosomal protein uL2 RPL2B)
- NOP6 (Nop6p)
- RPT5 (proteasome regulatory particle base subunit RPT5)
- RPS4B (40S ribosomal protein eS4 RPS4B)
- HEM15 (ferrochelatase HEM15)
- RPS7A (40S ribosomal protein eS7 RPS7A)
- RPP1B (ribosomal protein P1 RPP1B)
- RLI1 (Fe-S cluster-binding ribosome biosynthesis protein)
- CMR1 (Cmr1p)
- TMA108 (Tma108p)
